# ZNF165 (zinc finger protein 165)

Organism: Homo sapiens
Source: ChEA3 tissue library, ovary
Content: genes co-expressed with the factor in samples of this tissue

Co-expressed genes (300):
PLAUR, RP11-544M22.13, IQCK, MTPAP, SELENOK, RPL7P61, RAP2B, RP11-1035H13.3, SLC25A5P1, LDHAP4, RP11-49K24.6, RP11-288E14.2, DEDD, RP11-500M8.7, CCL20, S1PR2, SNRPEP2, IL1RN, TMEM265, SOX4, RP3-455J7.3, COQ10B, BROX, C10orf95, RP11-333A23.1,
RPL7P51, OSER1, POLR1C, OSCP1, S100A11P1, DAPP1, DCP1A, CYSTM1, SAT1, RPL5P35, BCL10, ELOBP1, TIMM17A, RPL7P20, CHP1, SLC25A5P2, ING3, RPL7P13, RP11-762I7.5, RP11-481E4.1, PSME2P2, GAPDHP66, RPP21, RP11-201K10.3, RP11-16E23.4,
RP11-367G18.2, EFNA1, RAMAC, IL17C, S100A3, RP11-553E24.1, RP11-73B8.1, PSME2, CNOT9, B3GNT7, DDIT3, RP11-234B24.6, NGDN, DGUOK, TPI1, DERL2, TXNP3, RPL3P1, CCDC167, RPL21P12, DAMA-236L13.20, NOP16, EEF1A1P8, RPL7P8, OCIAD2,
RUBCN, RP11-378G13.2, MRPL14, SKP1, CTA-242H14.1, RPL35P4, DAD1, DDX47, RP11-886H22.1, RPL15P20, GAPDHP28, RPL3P11, TMEM208, PSMB5, PMAIP1, NME5, EEF1A1P38, ATP6V1G1, TMEM242, EIF4E, RP11-134K1.2, EIF4EP2, SCNM1, AC104308.2, CTC-260F20.3,
NRBF2, H3-3B, RPL15P2, USP2, RBM8A, TBC1D22B, RP11-111F16.2, CTC-281F24.2, NUDT19, GAPDHP25, C6orf62, CXCL8, RP11-159J3.1, RP11-115A15.2, GNL2, AC025750.7, MRPL36, SLC6A14, RP11-615I16.1, PDCL3, MPZL3, RP11-420H19.3, S100A11, RP11-85G20.1, HMGN2P4,
IRF6, MAPK1IP1L, FAM76A, ZBTB43, CLDND1, ELOB, RPL15P1, RP11-40H20.5, RPL7P33, HCST, SMIM22, MAP3K8, SYNJ2BP-COX16, MRPL22, UBE2B, NDUFA12, TOB1, NOP10, COX6A1, RPS4XP15, MAD2L1BP, NPM1P34, RNASEK-C17orf49, RPL3P2, RP11-256G5.1,
CH17-270A2.2, RPL7P47, MEA1, SLC25A5P4, UTP11, RPL7P19, LSM12, RPL21P2, ACTG1P19, B3GALT1, RPL21P33, SH3BGRL3, ATP6V1F, AC097523.1, AC017079.4, KCNK1, ZNF474, PSENEN, NKX3-1, DUSP10, MRPL32, PARD6B, EXOSC8, BIRC3, SERF2,
RPL17-C18orf32, RP11-428J1.2, RP11-777J24.1, SMN1, AC093107.7, RSPH9, MAK, ACTBP2, RPL21P47, GNG5, RPL21P111, AC013404.1, DUSP14, CREB3, UQCR10, SPCS2, PMS2P7, SBDSP1, RP4-781L3.1, HMGB1P4, GAPDHP72, NAA20, LDHAP7, UTS2, OSTC,
LDHAP1, RND3, RP11-217O12.1, LRTM1, COA3, VAMP8, HSPE1-MOB4, RP11-64K7.1, BLOC1S3, GPN1, CTSV, TM4SF1, RPL7P6, RP11-218F4.2, ABT1, SRP19, DAXX, PAN3, APOBEC3B, EFNA5, ABI1, RAET1L, DYNLT1, GEMIN7, NAMPTP1,
RPL13AP, LAMTOR3, RPL7P7, RTCB, LAMTOR2, BRIX1, GEM, RPL3P3, TMEM60, KB-1090H4.2, SARNP, RP11-19G24.2, PRPF38A, AK6, PAK1IP1, TPI1P4, RP1-181J22.1, GAPDHP23, OST4, DNALI1, EEF1A1P20, RP11-489C13.1, DPY30, EIF1B, IFITM1,
RPL7P44, WTAP, H3P12, NT5DC3, RP11-163G10.2, RP11-229M1.2, COPS6, TMEM179B, HIGD1A, RPL7P36, LSM6, NDUFV2P1, APOOL, RP11-190C22.1, DPAGT1, RBX1, MYL12BP2, AC005262.4, AP000797.1, CCL7, PSMB6, SPCS2P4, HLA-DRB2, AC007383.6, CCDC126,
WI2-2334D6.1, SLC25A5, SRP14, DAZAP2, CFAP126, RBM4, IFIT3, NBDY, RP11-289K10.1, ANKRD37, METTL18, PMS2P1, CARD16, RPL21P7, RP11-561B11.1, RP1-72A23.3, NDUFC1, EIF2B3, NDUFB2, COX7A2L, LAPTM4A, CTD-2298J14.1, PIP4K2A, TECRP1, HARBI1
